Organism: Mus musculus
Source: miEAA, miRWalk GO mature

microRNAs (3):
- mmu-miR-15a-5p
- mmu-miR-34b-5p
- mmu-miR-425-5p

microRNA set: GO0005786 signal recognition particle endoplasmic reticulum targeting
